Organism: Homo sapiens
Source: PanglaoDB
Organ: Parathyroid glands
Germ layer: Endoderm

Canonical markers (2):
- GCM2 (GCM transcription factor 2)
- SLC2A4 (solute carrier family 2 member 4)

Cell type: Oxyphil cells
